Organism: Homo sapiens
Source: Gene Ontology annotations
Aspect: biological process
Evidence codes: IDA direct assay; IEA electronic annotation

Genes annotated directly (2):
- AP3B1 (adaptor related protein complex 3 subunit beta 1): involved in, IEA
- TAX1BP1 (Tax1 binding protein 1): involved in, IDA (part of negative regulation of toll-like receptor 4 signaling pathway) PMID:28898289

GO term: protein localization to phagocytic vesicle
A process in which a protein is transported to, or maintained in, a location within a phagocytic vesicle.
Identifier: GO:1905161
Synonyms: protein localisation in phagocytic vesicle; protein localisation to phagocytic vesicle; protein localisation to phagosome; protein localization in phagocytic vesicle; protein recruitment to phagosome
Parent terms: is a protein localization to organelle
